Organism: Mus musculus (genes given as human orthologs)
Source: Harmonizome dataset Allen Brain Atlas Adult Mouse Brain Tissue Gene Expression Profiles
Set type: tissue
Association: gene-tissue associations by differential expression of gene across tissues
Measurement: gene expression by in situ hybridization

High expression (790):
SLC14A2, HEATR3, IFITM5, ATRIP, PPP1R3B, GDF7, HOXD12, BOLL, TET3, NUDT17, OR13A1, GPA33, FRMD6, PITX3, ANG, FMR1, GSC2, BHLHE40, DLG1, NRN1, B9D2, MED14, TBC1D30, ATG4C, EXOC3L4,
CUEDC1, CCAR2, USP44, OR1B1, CD34, RHPN2, TRIM54, SYP, HMX2, SEMA3G, CDH12, MAPK10, MAP9, BAZ1A, GALNT7, PDZRN3, LTB, EGR2, BANP, DUSP6, NR4A1, DENND5B, MIMS2, IRS2, SUMO2,
ACAD10, PLEKHA4, ADRB1, WNT9A, ACP3, PRCP, SDF2L1, LARGE2, JSRP1, MAPK4, CLEC4F, INSM2, MAST3, ARIH2, DEF6, RORB, BRINP1, SH3BP2, ZBED3, SOX18, CHCHD5, COX20, NMRK2, IGFN1, VGLL4,
ARL4D, MYBL1, UBTD2, FADD, GDF6, MERTK, PIM3, FOS, C3orf70, PER1, SRA1, GPR132, LASP1, DNAJB5, SAFB, WDR62, HKDC1, SYN1, MRPL55, CPS1, RBM22, ZNF606, KIAA1549L, PSMB11, MYRIP,
ING2, WNT10A, NRARP, ABCB6, ZBTB45, HTRA2, KIFBP, RNASEH1, TRPV2, MLIP, LRRC56, ARFGEF3, RNF214, PTGS2, NPNT, BORCS6, R3HDM1, BRSK2, SSMEM1, CA5A, RSF1, PIGH, ZNF655, MALL, OR52B4,
ALDH3A2, METTL25B, POLI, OVOS2P, NECTIN3, CYB5R2, BLVRB, TRIB1, NMD3, R3HDM2, DUSP14, CAMK2A, OR4K2, ARHGEF7, MATR3, DDX19A, XAB2, MAD2L2, ATP2B2, FGA, PKNOX2, SNCB, HMGCR, CILK1, SPAG5,
MICAL1, NQO1, PRKX, PDE8B, KLHL41, DTWD1, SLC6A16, PCDHB4, ZNF426, EGLN1, DIO2, PDK1, HS6ST3, CLDN23, SERTAD1, RFLNB, MSRB1, IL1R2, PABPN1L, SKA1, GPAM, SYTL2, SLAMF6, PRRG3, H2AZ2,
MPIG6B, ADAM20, TMPRSS11E, CRYBB1, CAND2, DCLK1, OR14J1, RGS13, DCTPP1, DNAI2, MIEF1, CSRNP3, ZNF428, FIBIN, RTF2, RBSN, ITGA8, ASAP1, BTBD8, VMP1, PPM1H, STARD3, RBFA, AFAP1L1, LDAF1,
LARS1, OSBPL10, SLC27A3, MRPS24, DHH, KCNH5, EGR3, SPAG6, RTBDN, CUX2, HUS1B, HOXC12, KRT12, YRDC, CPXCR1, RAB28, KPNA6, RP9, EPB41L2, CYYR1, SINHCAF, ARPP21, UNC13A, LMTK2, EGR1,
NOP2, IRX6, MCL1, CDK6, EPOP, RFC5, CSGALNACT1, TMOD4, ZC3H10, ABL1, HCFC2, WHR1, TRIO, LPAR5, OR6A2, OSBPL11, MPHOSPH6, DHRS7B, PCDHGB3, YBX3, COCH, LCN12, BRIP1, ZBTB43, NPTX2,
DHX16, ZCRB1, SPRED1, TMEM86A, ZDHHC8, AP4S1, STUB1, ADAMTS9, AKIRIN1, CD40LG, CFI, CCDC9, SEPTIN1, SDR42E1, MAT2B, DTX2, MTX1, TRA2A, SERBP1, EIF4EBP1, VGF, IL23A, SPATS2L, KRT77, UTS2R,
ACSM5, CEBPD, TRRAP, RAPH1, BDNF, JDP2, DMTN, ARFGAP3, SPRYD7, CD7, MTPN, RAI1, GPHB5, PACSIN1, IER5, TSNAX, TAS1R1, SLC46A3, PAK6, GLT8D2, RGS4, OPA1, TTC23, XRCC4, GNA14,
GLCCI1, GATAD2A, NEIL3, LRRC4C, NKAP, TBC1D1, NECAP2, SPMIP10, NUSAP1, NDUFAF3, HDDC3, TTLL11, PER2, BRINP3, TMEM45B, STARD8, FGF5, ANXA11, SETD3, ITPRID1, RHOBTB2, YKT6, INTS13, DSN1, FBXW7,
RAD23B, CCN1, TESMIN, CFAP77, ELAPOR1, HPCA, GNPNAT1, PTN, CLBA1, ZNF281, RGMB, MYL2, TMEM167B, KCNB1, MYBPHL, ZFAND3, DACT2, NAA20, MRPL48, DCBLD2, SLC27A5, POLR2H, RPSA, DNASE1L1, DECR2,
GCK, SERINC1, ANK3, UNC50, GATD1, STEEP1, PTK2, HLA-A, GLMN, STX1A, TANC2, ACSS3, TNFRSF11A, CRACR2B, AMMECR1L, NOC4L, EVC2, CD40, PPIA, POLG, CNTN3, RAB4B, DDX46, BORCS5, TTPAL,
OR52I2, RTF1, CD200R1L, ST6GALNAC6, SNX15, RPTN, SMARCC1, LY6E, ZNF667, VOPP1, ORC6, KLF15, GDNF, ACAP1, ORC1, POLR3H, TG, DTD2, IL18, NME7, RAB11FIP4, TMEM217, ZNF334, SLC9A9, HES2,
ANKS1B, TOE1, NCKAP1L, TMEM119, IL17RA, CDK9, EPHA4, LAMC2, CEP20, NOB1, LAMP5, HSPG2, PHAF1, NHERF4, DUOXA2, CHODL, KCNIP3, PRAG1, PIP5K1C, H2BC18, GIPC1, HMGCL, ZNF274, PROCR, TNRC18,
PPM1L, ANKRD33B, AGXT, MEOX1, TNMD, ACIN1, MRAS, TRAF4, BMERB1, NR4A3, VTI1A, PTPN5, KCTD16, SORT1, RASL11B, PHF21B, NUDT12, KCNQ5, TSHB, PSMG3, PSD4, RAD21, RHOT2, CCL20, WDR83,
PDP1, URB1, SHISA5, E2F8, HECW2, IZUMO3, CSNK1G3, HNRNPR, STK35, DCTN6, SNX12, KCNN4, NFATC4, CFAP91, RASSF3, PAK5, LSR, CYP39A1, ACVR1B, SPIRE1, SRSF6, CCDC125, KNSTRN, CFAP97, TAS2R13,
HSF1, CFLAR, EXT2, RPA3, GPR34, DUSP3, SLC4A11, YY1, CFAP119, IGSF9B, THNSL2, TAX1BP3, KATNAL1, PCDH10, RBBP4, PGK2, UBXN2B, SUSD4, TYRP1, OR8H1, ZNF282, SEH1L, SNAP47, CLDN9, OPN1SW,
KLHL30, NEU1, CDH19, PPP1R37, CHMP7, USP2, DMRT2, MRPS17, DNAJC28, TVP23B, DUSP18, KLHDC1, EFCAB6, ARHGAP17, DCTN5, ADPGK, ARC, DLL4, RXRG, CALHM6, TRAPPC6A, CYP4A11, C11orf87, KCNV1, PSMB8,
RAB6B, AGGF1, KALRN, MRPL36, WASF2, WDR82, BKGD, SENP1, RSPH6A, AVEN, CYTH2, SH3RF3, HPS6, PIP4K2C, UTP25, HPGDS, ICAM2, POLR3GL, FGF8, LPCAT4, LRWD1, YPEL3, PEDS1, MTFR1L, NRTN,
KLK7, SERP2, SCMH1, OOSP2, NUDT16L1, CACNG3, POLR3G, THBS4, EIF3C, FBXO41, TAF5L, CAMTA2, TDP1, RNASE1, UBTD1, RILPL2, CAMK1G, ZNF771, RAG1, PABPC5, FBXO22, TBC1D10A, CSTF1, FOXO3, TSGA10IP,
NDUFAF8, FSTL4, RPP25, PLXND1, SLC6A17, ZNF800, SFTPA1, SMIM24, XRCC1, ZKSCAN3, AKR1C3, RALY, LOXL3, KLHL28, PITPNM2, EXD2, ARNT, TIPE2, CLEC18B, FLOT1, FAAH, PHKA2, SMTNL1, MFAP3, RWDD3,
PGBD5, NEMP1, FZD3, XKR7, POU4F2, ERF, SFRP5, KDM6B, AGO3, ARHGAP32, FNTB, COIL, HEATR5A, INS, TOMM40, HOXD3, TIMM8B, SBDS, CRNKL1, MORC1, AP3M2, SNTG1, KBTBD2, ABRAXAS1, KCNK6,
RLF, RNF20, UNC13B, SHARPIN, OBP2B, SLC30A3, CORO1A, LIPN, GPR87, PADI3, SCARF1, MAP4K1, ATAD1, IYD, ATXN1, NPFFR2, C16orf90, LIMD2, LACTB, UBE2G1, ACMSD, ATP6V1G2, MXD1, CKMT2, SLC39A10,
CTU1, CHRM4, FAM117B, FANCI, PTCHD3, DPY19L1, AGMAT, MAGI3, H2BC7, SMG7, ZNF382, TPGS2, ARL13B, SORL1, SPINT1, ZBTB37, EPHX4, HHIPL2, NRAS, RRAGD, ATP1A1, DBN1, FOSB, GIMAP6, RAB6A,
DPP8, SLC25A43, OR2T1, ADTRP, COA5, KLF5, POU5F1, CASP7, FAM110D, MITD1, TRIM65, JAGN1, ZAN, SHANK2, OR5I1, C10orf71, IRF5, ST3GAL5, SHROOM2, FMN2, ISM1, SLC23A1, TMEM52, ZDHHC16, COG4,
IL13, NADK, IGFBP1, GBP4, CTDSP2, ATOH8, TIMM17B, GSTK1, TRAK2, CD207, TRAM1, THAP7, POP4, DLGAP3, CHP2, VSIG4, CA4, SEC14L1, DHPS, IRGQ, NOTCH1, ZFP37, OAF, CD300E, POLD3,
MMGT1, TMEM132D, IFI35, POMGNT1, ZNF416, TAAR2, ATG13, MIDN, CBX6, MN1, TNFRSF19, NDUFS4, DPY30, GATAD2B, GCA, ST14, ASGR2, LCMT2, SEMA6B, BRSK1, SRPX2, CHRM3, SLC35D4, TLNRD1, NFIX,
RFX4, KLF9, DRP2, GAL3ST1, ZNF22, TLX3, TENT2, TCAP, DCPS, UPB1, SCYL2, CRX, ADGRF2P, REN, ESF1, ACSM3, NOP53, MEF2C, RAPGEF1, SKAP2, TNFRSF13B, TAAR6, ZBTB16, IRGC, MYLK3,
ODAM, TRMT44, THADA, GAPT, HEG1, OTUD6B, TTYH1, SPTAN1, MAFF, ARPP19, TMED6, NMT1, BBIP1, AMDHD1, NRN1L

Low expression (786):
SLC22A12, RPP21, DCK, ENKUR, AHCYL2, TXNIP, ACY3, YTHDF2, TYK2, C4orf51, EXO5, ABHD4, CLDN10, SLC6A19, TLR7, AP4M1, COL9A1, APOOL, SLC39A12, JKAMP, ECH1, ESPL1, BPIFA2, ATP2A2, CD320,
ZNG1A, TMPRSS11A, TXNRD3, SLC35A3, ELOF1, DPAGT1, DCAF10, ATOX1, DNAI7, RAF1, ZBTB7C, IQCF1, ETNK1, FBXL4, EML6, GNG11, SGCG, WDR55, FZD8, NLRP9, ODAD4, STAB1, AAR2, PLAC8, NODAL,
FSTL1, ALDH16A1, SERPINB1, ASB12, CYB561D2, PCYT2, TGDS, RAB39A, LRSAM1, INSL5, GSTO1, GPRC5B, ETHE1, STAMBPL1, RNF223, EXOSC3, GSTA3, RLBP1, PDGFRL, GP1BA, GMPS, NBAS, PCBP3, HBP1, CLHC1,
KCTD9, HHAT, DNAAF9, MLF1, SLC6A13, CD74, ACTBL2, CNIH2, TOP1MT, BCL2L12, HOOK3, C1orf74, TANC1, CRYGS, POLR3E, DIS3L, PPP1R27, MOK, S100PBP, RBM4, SNORC, ACTR5, MIMS1, FBXL21P, KLKB1,
ZBTB20, TGFB2, DOCK5, RNASEH2A, MZT2A, CMTM5, ASCC2, SETDB2, LRRC49, NUP37, PTPN13, BOK, TMEM106C, TCEA3, NTF4, PI4K2B, DBI, KIF12, PDE3A, IGDCC4, KCNJ14, GFAP, ELMO3, BZW1, ABCG2,
MOSPD1, MEPCE, DTD1, CFAP65, CASP2, ADCYAP1R1, USP35, ZMPSTE24, AIF1L, SCAND1, TAS2R16, LETMD1, TNFRSF21, LIMK2, POU2AF3, USP54, PRR5L, DCTD, CHD7, MBD5, TCTA, RELB, PACRGL, PIK3R3, RASSF2,
MTR, AXIN1, UGT2B28, EMC9, SDC4, ARL2, HDAC5, SAR1B, HIGD1A, FADS1, HNF4G, RLIG1, SCARA5, PGM1, TIMP1, SF3A1, EVI2A, GPX2, HMGA1, LRRC8E, ABCC12, TRPM2, OVCA2, ABCC2, ZFAND2A,
ASB15, COQ7, MXRA8, CNKSR3, WNT6, SNAP91, IGFBP3, NLRC5, SLC25A5, ITPK1, TBC1D9B, SERTAD4, MS4A13, SLC25A17, VPS50, PAK2, CNIH1, PRMT6, MSTO1, GTF2I, PRPS1L1, ADORA3, CLCA2, MAP3K19, SMPDL3A,
ISOC1, ERP27, AKAP8, MTCL3, CREB3L2, MYCBPAP, MRPS5, SEZ6L2, CYP1B1, CISD2, TSPAN4, ENO4, ABHD3, PLXNB2, IFNGR2, FGFR1, LY6G5B, KLHL24, HPF1, CDIN1, SSC4D, FASTK, ARL6IP1, SLC16A4, USP50,
TRAPPC5, LAMTOR4, C9orf85, CD69, AXL, SAMHD1, EFS, CAPZA3, ADCY5, GET1, SMS, HTR2C, PLEKHA1, GPR137, CD247, COPA, AAMP, PCMTD1, PLD2, SBNO2, RNF128, CDK18, KIAA0040, CACNG5, TARS2,
WSCD1, GLO1, POLR2B, LHFPL3, BSG, GTF3C1, CHORDC1, SNED1, BUB1B, ERLIN2, PDE6H, GJB2, GFRA1, BET1, CCT4, CYP2E1, SLC22A2, GFUS, TMPRSS6, CYP20A1, STX2, IFT52, VPS35, MPND, SGPP1,
ATP2C2, CDKAL1, HCN3, GABARAP, ELP3, FIG4, CANX, H1-8, SPMIP3, HIPK1, SIGLEC8, SKAP1, SCPEP1, ANAPC2, PPCDC, KIF17, VPS4B, ENPP4, PIK3IP1, ALS2, NDUFB8, WFDC8, CAPN9, NOP9, S100B,
BCAT2, MTSS1, IRF1, SEMA6A, TH, ZFP30, ME1, GNS, COL11A1, RFK, BMP2K, TBXAS1, KDM2B, ECSIT, EMC6, IZUMO1, STYXL1, FABP5, NDUFB4, CA14, NAA80, MRPS22, KRT28, HOPX, ACHE,
CLDN2, SLC33A1, CDH17, REPS1, NGDN, NHSL1, CHRM5, AHCY, TOP3A, TAPBP, PTF1A, OAS1, DPYSL3, MORN2, RPL18A, NFYC, TP53BP2, TMEM205, AKR1D1, IZUMO1R, CAPRIN1, PAGR1, ERP29, MITF, CACHD1,
ARRDC1, SHISAL1, PANX3, PCSK6, UBLCP1, RPL35A, ERMP1, BCS1L, NDUFS3, FAH, CD44, FBXW10, ARHGEF28, FLT1, ALDH1L1, SPAG16, VAV1, NDUFS1, TAS2R7, TMEM94, CRAT, TINAG, KLK14, OSTC, PCBD1,
SPAG1, FA2H, NICN1, ADISSP, RFTN1, EPM2AIP1, SRPRB, PHACTR2, TCEAL7, SEMA3D, NIT2, AARSD1, RFX7, COMTD1, HEATR5B, PNPLA6, SFRP2, CCNH, ZC2HC1C, SLC5A3, GGPS1, HDGF, AGAP1, MIA2, GNL3L,
MYLK, ST8SIA1, FOXR1, DENND1B, HCK, RASGRP3, AUNIP, MROH7, KHK, TIMCC, CARHSP1, UCKL1, VCP, TMEM176A, PELO, LYPD3, NPC1, PCOLCE2, GJB1, GTF2IRD1, TIMP2, COLEC10, RSBN1L, CNTN2, ANLN,
HS6ST2, CDS2, DNAJB4, ABCA12, NDUFB10, CCSER2, EXOSC1, CBX5, FOXF1, COPB2, GPR139, GOT2, ADGRG1, IL17RB, IP6K2, MROH6, FDPS, METRN, NACA, CIMAP1D, GCH1, IGF2, ABCA2, TASP1, RALA,
IL1B, PRRX2, PRUNE2, TPPP3, SLC22A4, OR51T1, C2orf42, KRT5, MMACHC, WT1, GSDME, HTT, QKI, TSPYL4, MOGAT1, FASTKD2, AGPS, PIGV, TMEM63A, SLC6A12, PEBP4, MKNK1, UBE3A, REEP4, HSDL1,
ABCD3, RBM11, NEK9, ENTPD2, PNPLA2, ATP5F1A, DRD5, MMP15, INPP4B, IL17RC, CR1L, STEAP4, CD226, MCM9, TMX1, STK32A, SLC8A3, ARL14, TCF15, ANGEL2, C20orf96, P2RY10, SLC38A1, WSB1, BTNL9,
SPO11, MAB21L2, RALGPS2, SC5D, PBX3, SKIDA1, SPATA16, MAP3K4, ZC2HC1A, PFKL, GRM1, MIEN1, MRPL20, MBOAT1, SDHA, ARMCX6, MESD, CHID1, CXCL12, CIZ1, PRSS50, DISP2, BRMS1L, RAN, MCC,
NHP2, RIT1, ADAM28, BCAT1, MRPL19, COL5A2, BLCAP, ALKBH1, NAV1, TUBB4A, IDNK, EIF3A, DISP1, SLC6A9, CD99L2, TNIP3, TFB1M, SEC24D, RNASET2, NPHP1, P4HA2, TSLP, APOA2, PPP4C, COLEC11,
NSF, UMPS, ABCB10, PKNOX1, DMWD, FASTKD1, SPAG11B, E4F1, TMEM186, RAB29, DCC, SULT1C3, BPI, RAB13, NTS, ATP1A2, MTSS2, IARS2, SALL3, NCS1, NUP93, LDLR, NCOA7, DNER, NPR2,
SUV39H2, PMCH, FCRL5, GRAMD2B, COTL1, CRTC3, GALNT17, SON, SIGIRR, BPIFB6, RFX6, CDC73, ARID1A, METTL21A, CD81, SPOCK2, NEIL1, ICAM1, RNF13, STEAP3, ZNF449, CD302, AURKAIP1, LRRC34, CS,
GPX7, STX16, GHITM, NDUFAF1, TRIP11, CRABP1, DKK4, PRIM1, SARNP, TMEM207, RPL12, TLR2, UTS2, ZNF296, C19orf47, LDHD, C1QL2, SAMD14, ART4, ZNF658, PILRA, GLB1L3, ADI1, NEDD1, NSUN3,
SI, KCNK13, PKIA, NCAM1, TMED1, FLNA, USP18, ERBB3, LRBA, SVOPL, CHRNB1, FBXO24, FKBP3, DNAJC15, TIGD4, CSF1, GUCY2F, NDRG1, RBBP6, FAM181B, PAM16, JUN, EGFL8, PRDX1, NMU,
GSTP1, FHL1, TKT, ACSL6, ATG7, TRADD, ACER1, CENPF, TGIF2, DENND5A, CAST, DLL1, PELI2, RPL23, DDC, ZNF454, KCNN3, BPIFA1, HDAC11, SNX22, TNFRSF14, CAB39L, EPHB1, BAIAP2L1, RCC1,
D2HGDH, SLC38A9, CR2, EHD4, BORA, PHGDH, SLC25A24, NDNF, OR3A3, PDE9A, P2RX6, PDK3, CREB3L1, NOD1, HCRTR1, NRSN2, DERA, PUF60, SNURF, LRMDA, MOG, PIAS2, PKD1L1, WDR46, LOC101928991,
TNKS, GAREM1, BCAN, GPR149, MACROD1, ERCC4, CHST2, YWHAQ, PIK3AP1, ECI2, GPR22, RASGRF1, UBE2Q2, MDC1, SYPL1, SRGAP2, MCTS1, MBNL1, FAM120A, PLK3, DACT1, GPR37, CMTM8, ITSN1, VDAC3,
MIP, CALR3, UBR4, IL21, GTF2H2, PACS2, MMUT, ZYX, GPRIN3, PRKN, NMUR1, REEP5, TMEM147, HSD3B7, QDPR, MYC, MAPK3, ISYNA1, PIK3R4, DAAM1, OR2T6, DPP6, KLHL7, GALM, HDAC3,
TP53, KCNJ13, GKAP1, CDX2, TRARG1, SEMA6D, TAFAZZIN, HES7, CCNA2, UPF1, FAIM2, TNK1, SLBP, LRP5, NEB, CASS4, IRAK3, STK4, S100A16, CYP27A1, DCTN2, CDC16, SNRPN, UPK1B, GLYAT,
MAG, CFAP418, TGFBR2, AQP4, ALG5, CCDC171, NRG4, SCG2, CYP2J2, ZNF276, MBTD1

Gene list: Primary visual area, layer 4
